GO term: calmodulin binding
Species: Homo sapiens
Database: Gene Ontology annotations
Description: Binding to calmodulin, a calcium-binding protein with many roles, both in the calcium-bound and calcium-free states.
Identifier: GO:0005516
Parent terms: is a protein binding
Aspect: molecular function
Evidence codes: EXP inferred from experiment; IBA biological aspect of ancestor; IC inferred by curator; IDA direct assay; IEA electronic annotation; IMP mutant phenotype; IPI physical interaction; ISS sequence or structural similarity; NAS non-traceable author statement; TAS traceable author statement

Genes annotated directly (75):
- ADORA2A (adenosine A2a receptor): enables, EXP (has input UniProtKB:P0DP23) PMID:25692595; EXP PMID:25692595; IDA PMID:25692595; IMP PMID:25692595
- AKAP5 (A-kinase anchoring protein 5): enables, EXP PMID:35697294; IEA
- AKT1 (AKT serine/threonine kinase 1): enables, IDA PMID:29104511
- ATP2B2 (ATPase plasma membrane Ca2+ transporting 2): enables, IDA PMID:7929331
- ATP2B4 (ATPase plasma membrane Ca2+ transporting 4): enables, IDA PMID:8530416
- BASP1 (brain abundant membrane attached signal protein 1): enables, IDA (has input UniProtKB:P0DP23) PMID:32750402
- CACNA1C (calcium voltage-gated channel subunit alpha1 C): enables, IPI with UniProtKB:P0DP23 PMID:15140941; IPI with UniProtKB:P0DP24 PMID:15140941; IPI with UniProtKB:P0DP25 PMID:15140941
- CALD1 (caldesmon 1): enables, TAS PMID:1555769; IEA
- CAMK2A (calcium/calmodulin dependent protein kinase II alpha): enables, IPI with UniProtKB:P0DP23 PMID:20668654; IPI with UniProtKB:P0DP24 PMID:20668654; IPI with UniProtKB:P0DP25 PMID:20668654; IEA; 1 more
- CAMK2B (calcium/calmodulin dependent protein kinase II beta): enables, IEA; IBA
- CAMK2D (calcium/calmodulin dependent protein kinase II delta): enables, IPI with UniProtKB:P0DP23 PMID:20668654; IPI with UniProtKB:P0DP24 PMID:20668654; IPI with UniProtKB:P0DP25 PMID:20668654; IEA; 1 more
- CAMK2G (calcium/calmodulin dependent protein kinase II gamma): enables, NAS PMID:9060999; IEA; IBA
- CAMKK2 (calcium/calmodulin dependent protein kinase kinase 2): enables, TAS PMID:11395482
- CAMSAP1 (calmodulin regulated spectrin associated protein 1): enables, IEA; ISS
- CDK5RAP2 (CDK5 regulatory subunit associated protein 2): enables, IDA PMID:20466722
- CFAP221 (cilia and flagella associated protein 221): enables, ISS; IEA
- DAPK1 (death associated protein kinase 1): enables, IDA PMID:10629061; EXP (has input UniProtKB:P0DP23) PMID:20103772; IPI with UniProtKB:P0DP23 PMID:20103772; IEA
- DAPK2 (death associated protein kinase 2): enables, IDA PMID:10376525
- DRC9 (dynein regulatory complex subunit 9): enables, IDA PMID:24787902; IEA
- EEA1 (early endosome antigen 1): enables, NAS PMID:11741531
- EEF2K (eukaryotic elongation factor 2 kinase): enables, IDA PMID:9144159; IEA
- ENKUR (enkurin, TRPC channel interacting protein): enables, IBA; IEA
- ESR1 (estrogen receptor 1): enables, EXP (has input UniProtKB:P0DP33) PMID:22275375
- FAS (Fas cell surface death receptor): enables, IDA PMID:24914971
- FKBP8 (FKBP prolyl isomerase 8): enables, EXP PMID:20707607; EXP PMID:24145868; IPI with UniProtKB:P0DP23 PMID:24145868
- IQCB1 (IQ motif containing B1): enables, IDA PMID:15723066; IEA
- IQCF1 (IQ motif containing F1): enables, IBA; IEA
- IQGAP1 (IQ motif containing GTPase activating protein 1): enables, IDA (directly negatively regulates MAP kinase scaffold activity; directly negatively regulates protein kinase binding) PMID:18567582; TAS PMID:8670801; IBA; IEA
- IQGAP2 (IQ motif containing GTPase activating protein 2): enables, IPI with UniProtKB:P0DP23 PMID:21299499; IPI with UniProtKB:P0DP24 PMID:21299499; IPI with UniProtKB:P0DP25 PMID:21299499; IBA; 1 more
- IQGAP3 (IQ motif containing GTPase activating protein 3): enables, IPI with UniProtKB:P0DP23 PMID:21299499; IPI with UniProtKB:P0DP24 PMID:21299499; IPI with UniProtKB:P0DP25 PMID:21299499; IBA; 1 more
- KCNN1 (potassium calcium-activated channel subfamily N member 1): enables, IEA; IBA
- KCNN2 (potassium calcium-activated channel subfamily N member 2): enables, IEA; IBA
- KCNN3 (potassium calcium-activated channel subfamily N member 3): enables, IDA PMID:31155282; IEA; IBA
- KCNN4 (potassium calcium-activated channel subfamily N member 4): enables, IDA PMID:29724949; IEA; IBA
- KCNQ1 (potassium voltage-gated channel subfamily Q member 1): enables, IDA PMID:18165683
- KCNQ2 (potassium voltage-gated channel subfamily Q member 2): enables, IDA PMID:27564677
- KCNQ3 (potassium voltage-gated channel subfamily Q member 3): enables, IDA PMID:27564677; IEA
- MARCKS (myristoylated alanine rich protein kinase C substrate): enables, TAS PMID:1560845; IEA
- MBP (myelin basic protein): enables, IPI with UniProtKB:P62157 PMID:19855925
- MYH3 (myosin heavy chain 3): enables, NAS (occurs in embryo; part of embryo development) PMID:16642020
- MYLK2 (myosin light chain kinase 2): enables, IC PMID:16448786; ISS
- MYO1E (myosin IE): enables, IDA PMID:11940582
- MYO3A (myosin IIIA): enables, IDA PMID:12672820
- MYO6 (myosin VI): enables, TAS PMID:12857860; ISS
- MYO7A (myosin VIIA): enables, IMP PMID:15300860
- MYO9B (myosin IXB): enables, IDA PMID:16338935; IDA PMID:9490638
- NGFR (nerve growth factor receptor): enables, IDA PMID:24914971
- NOS3 (nitric oxide synthase 3): enables, EXP PMID:9188442; IEA
- NRGN (neurogranin): enables, TAS PMID:10075657; IEA
- PCP4 (Purkinje cell protein 4): enables, IPI with UniProtKB:P62149 PMID:19106096; IDA PMID:23204517; IBA
- PLCB1 (phospholipase C beta 1): enables, IDA PMID:12821674; IBA; IEA
- PLCB3 (phospholipase C beta 3): enables, IDA PMID:12821674; IBA; IEA
- PPP3CA (protein phosphatase 3 catalytic subunit alpha): enables, IDA PMID:11005320; EXP (has input UniProtKB:P0DP23) PMID:18384083; IDA PMID:18384083; IDA (has input UniProtKB:P0DP23) PMID:18384083; 7 more
- PPP3CB (protein phosphatase 3 catalytic subunit beta): enables, IDA PMID:11005320; IDA PMID:2556704; IDA PMID:26794871; NAS PMID:8524402; 1 more
- PPP3R1 (protein phosphatase 3 regulatory subunit B, alpha): enables, NAS PMID:2558868
- RGS1 (regulator of G protein signaling 1): enables, TAS PMID:10747990
- RGS16 (regulator of G protein signaling 16): enables, TAS PMID:10747990
- RGS2 (regulator of G protein signaling 2): enables, TAS PMID:10747990
- RGS4 (regulator of G protein signaling 4): enables, TAS PMID:10747990
- RIT1 (Ras like without CAAX 1): enables, TAS PMID:8918462; IBA
- RIT2 (Ras like without CAAX 2): enables, IDA PMID:8918462; ISS; IBA; IEA
- RYR2 (ryanodine receptor 2): enables, IMP PMID:19220289; IDA PMID:22067155; IPI with UniProtKB:P0DP23 PMID:23040497; IPI with UniProtKB:P0DP24 PMID:23040497; 5 more
- SCN2A (sodium voltage-gated channel alpha subunit 2): enables, IMP (has input UniProtKB:P0DP23) PMID:25232683
- SCN5A (sodium voltage-gated channel alpha subunit 5): enables, IPI with UniProtKB:P0DP23 PMID:21167176; IPI with UniProtKB:P0DP24 PMID:21167176; IPI with UniProtKB:P0DP25 PMID:21167176
- SLC24A4 (solute carrier family 24 member 4): enables, ISS (occurs in brain; occurs in membrane); IEA
- SLC8A1 (solute carrier family 8 member A1): enables, IDA PMID:26421717
- SPHK1 (sphingosine kinase 1): enables, IDA PMID:10947957; IDA PMID:12393916
- STRN (striatin): enables, NAS PMID:10748158; NAS PMID:9693043; ISS
- STRN3 (striatin 3): enables, NAS PMID:10748158
- STRN4 (striatin 4): enables, NAS PMID:10748158
- TRPV4 (transient receptor potential cation channel subfamily V member 4): enables, IMP PMID:12724311
- TRPV6 (transient receptor potential cation channel subfamily V member 6): enables, IDA PMID:11278579
- TTN (titin): enables, TAS PMID:10481174; IPI with UniProtKB:P0DP23 PMID:7607248; IPI with UniProtKB:P0DP24 PMID:7607248
- UNC13A (unc-13 homolog A): enables, ISS; IBA
- UNC13B (unc-13 homolog B): enables, ISS; IBA

Genes annotated directly: enables, IEA (22):
WFS1, PHKG2, SMTNL1, MAP6, PHKA1, PHKA2, PHKB, NOS1, CAMSAP3, PCYT1A, UBR4, AKAP12, SYT1, PHKG1, CAMSAP2, DDX5, ASPM, NOS2, MARCKSL1, MAP6D1, EEF1A1, TPRG1L

Genes annotated directly: enables, ISS (10):
VAMP2, ADCY8, ATP5IF1, GRIN1, SYT7, RYR1, CEACAM1, TRPV1, MYO1D, MIP

Genes annotated directly: enables, IBA (16):
CAMK4, CAMK1, PPP3CC, CAMKV, MKNK2, MAPKAPK2, CAMK1D, MAPKAPK5, CAMKK1, CAMK1G, GAP43, PNCK, SPA17, MKNK1, UNC13C, MAPKAPK3

Complexes and other annotated entities (1):
- Ryanodine 3 complex: enables, NAS PMID:20961976
